# Idiopathic Basal Ganglia Calcification, Childhood Onset

Organism: Rattus norvegicus
Source: Rat Genome Database disease ontology annotations
Evidence codes: ISO sequence orthology

Genes annotated directly (2):
- Ifih1 (interferon induced with helicase C domain 1): ISO from ClinVar PMID:25741868
- Slc20a2 (solute carrier family 20 member 2): ISO from ClinVar

Identifier: DOID:9008702
Synonyms: bilateral striopallidodentate calcinosis, childhood onset; IBGC, childhood onset; idiopathic nonarteriosclerotic cerebral calcification, childhood onset
Parent terms: is a basal ganglia calcification
